# molecular condensate scaffold activity

Organism: Saccharomyces cerevisiae S288C
Source: Gene Ontology annotations
Aspect: molecular function
Evidence codes: EXP inferred from experiment; IBA biological aspect of ancestor; IDA direct assay; IPI physical interaction

Binding and bringing together two or more macromolecules in contact, permitting those molecules to organize as a molecular condensate.

Genes annotated directly (8):
- EDC3 (Edc3p): enables, IBA
- LGE1 (Lge1p): enables, IDA (occurs in nucleus) PMID:32214243; IPI with BRE1 (occurs in nucleus) PMID:32214243
- LOC1 (Loc1p): enables, IDA PMID:39558160; IDA (has input ChEBI:33697) PMID:39558160
- NUP100 (FG-nucleoporin NUP100): enables, EXP PMID:25562883; IDA PMID:25562883
- NUP49 (FG-nucleoporin NUP49): enables, IDA PMID:23238392
- PAB1 (polyadenylate-binding protein): enables, IDA PMID:28283059
- RRP14 (ribosome biosynthesis protein RRP14): enables, IBA
- TIF4631 (translation initiation factor eIF4G): enables, EXP (has input PUB1; has input PAB1) PMID:36213119; IDA (has input PUB1; has input PAB1) PMID:36213119

Identifier: GO:0140693
Synonyms: phase separation nucleation activity; phase separation nucleator activity
Parent terms: is a protein-macromolecule adaptor activity
